Organism: Homo sapiens
Source: Harmonizome dataset NURSA Protein-Protein Interactions
Set type: interacting protein
Association: protein-protein associations by co-occurrence of proteins in complexes recovered using IP-MS
Measurement: protein complex by immuno-precipitation followed by mass spectrometry

Genes (3):
PAXIP1, ASH2L, RBBP5

Set: NCOA6
nuclear receptor coactivator 6. The protein encoded by this gene is a transcriptional coactivator that can interact with nuclear hormone receptors to enhance their transcriptional activator functions. This protein has been shown to be involved in the hormone-dependent coactivation of several receptors, including prostanoid, retinoid, vitamin D3, thyroid hormone, and steroid receptors. Alternatively spliced transcript variants encoding different isoforms have been described for this gene. [provided by RefSeq, Jun 2011] (NCBI Entrez Gene Database, 23054)
Link: http://www.ncbi.nlm.nih.gov/gene/23054
